# SBC-3

Organism: Homo sapiens
Source: Harmonizome dataset Sanger Dependency Map Cancer Cell Line Proteomics
Set type: cell line
Association: gene-cell line associations by differential expression of genes across cell lines
Measurement: protein expression by mass spectrometry

cell line derived from lung (Catalogue of Somatic Mutations In Cancer)

Higher abundance (100):
- PLA2G4A (phospholipase A2 group IVA)
- ZMYND8 (zinc finger MYND-type containing 8)
- CCAR2 (cell cycle and apoptosis regulator 2)
- ERBB2 (erb-b2 receptor tyrosine kinase 2)
- ZC3H8 (zinc finger CCCH-type containing 8)
- GTF2B (general transcription factor IIB)
- RPL32 (ribosomal protein L32)
- LAMB2 (laminin subunit beta 2)
- PPAT (phosphoribosyl pyrophosphate amidotransferase)
- UCK2 (uridine-cytidine kinase 2)
- RPL21 (ribosomal protein L21)
- RBM8A (RNA binding motif protein 8A)
- RILPL1 (Rab interacting lysosomal protein like 1)
- ZNF532 (zinc finger protein 532)
- RPL23 (ribosomal protein L23)
- PABPC4 (poly(A) binding protein cytoplasmic 4)
- CHORDC1 (cysteine and histidine rich domain containing 1)
- RPS4Y1 (ribosomal protein S4 Y-linked 1)
- MAT2B (methionine adenosyltransferase 2 non-catalytic beta subunit)
- GSTM3 (glutathione S-transferase mu 3)
- PSAT1 (phosphoserine aminotransferase 1)
- ZW10 (zw10 kinetochore protein)
- CNTLN (centlein)
- GTPBP8 (GTP binding protein 8)
- USP15 (ubiquitin specific peptidase 15)
- RPL17 (ribosomal protein L17)
- TFCP2 (transcription factor CP2)
- TNPO1 (transportin 1)
- IGF2BP1 (insulin like growth factor 2 mRNA binding protein 1)
- DCUN1D5 (defective in cullin neddylation 1 domain containing 5)
- RPL14 (ribosomal protein L14)
- CAND1 (cullin associated and neddylation dissociated 1)
- TRBV7-6 (T cell receptor beta variable 7-6)
- ALX1 (ALX homeobox 1)
- UBE2D3 (ubiquitin conjugating enzyme E2 D3)
- CYB5A (cytochrome b5 type A)
- UROD (uroporphyrinogen decarboxylase)
- POLD2 (DNA polymerase delta 2, accessory subunit)
- LMO4 (LIM domain only 4)
- NUP37 (nucleoporin 37)
- RPS6 (ribosomal protein S6)
- SRRM1 (serine and arginine repetitive matrix 1)
- RPAP3 (RNA polymerase II associated protein 3)
- GPR132 (G protein-coupled receptor 132)
- DPH5 (diphthamide biosynthesis 5)
- HOXB1 (homeobox B1)
- SPTA1 (spectrin alpha, erythrocytic 1)
- NOB1 (NIN1 (RPN12) binding protein 1 homolog)
- RPL4 (ribosomal protein L4)
- SERPINB9 (serpin family B member 9)
- ZNF622 (zinc finger protein 622)
- RPS27 (ribosomal protein S27)
- CCDC81 (coiled-coil domain containing 81)
- AAMP (angio associated migratory cell protein)
- IRF2BPL (interferon regulatory factor 2 binding protein like)
- HMGA2 (high mobility group AT-hook 2)
- MAT2A (methionine adenosyltransferase 2A)
- CLUH (CLUH binding protein of NUMT mRNA)
- RPS15 (ribosomal protein S15)
- CTPS1 (CTP synthase 1)
- XPO5 (exportin 5)
- ATXN2 (ataxin 2)
- RBKS (ribokinase)
- AASDHPPT (aminoadipate-semialdehyde dehydrogenase-phosphopantetheinyl transferase)
- RPL11 (ribosomal protein L11)
- HSPA4 (heat shock protein family A (Hsp70) member 4)
- RPL27A (ribosomal protein L27a)
- YTHDF2 (YTH N6-methyladenosine RNA binding protein F2)
- IFIT5 (interferon induced protein with tetratricopeptide repeats 5)
- CTHRC1 (collagen triple helix repeat containing 1)
- GMPS (guanosine monophosphate synthase)
- ZPLD1 (zona pellucida like domain containing 1)
- SART3 (spliceosome associated factor 3, U4/U6 recycling protein)
- HPYR1 (Helicobacter pylori responsive 1)
- SERBP1 (SERPINE1 mRNA binding protein 1)
- CUL3 (cullin 3)
- LIPA (lipase A, lysosomal acid type)
- VTA1 (vesicle trafficking 1)
- RPL36A (ribosomal protein L36a)
- PUF60 (poly(U) binding splicing factor 60)
- KRT10 (keratin 10)
- RPL8 (ribosomal protein L8)
- RPL9 (ribosomal protein L9)
- METAP2 (methionyl aminopeptidase 2)
- SERPINB6 (serpin family B member 6)
- CCNB1 (cyclin B1)
- TUBGCP4 (tubulin gamma complex component 4)
- GINS4 (GINS complex subunit 4)
- RPL36 (ribosomal protein L36)
- ATXN10 (ataxin 10)
- CDK9 (cyclin dependent kinase 9)
- CNOT3 (CCR4-NOT transcription complex subunit 3)
- DHX37 (DEAH-box helicase 37)
- PABPC3 (poly(A) binding protein cytoplasmic 3)
- CEP41 (centrosomal protein 41)
- KPNA6 (karyopherin subunit alpha 6)
- HDAC1 (histone deacetylase 1)
- WRN (WRN RecQ like helicase)
- NECAB2 (N-terminal EF-hand calcium binding protein 2)
- RPL34 (ribosomal protein L34)

Lower abundance (99):
ALDH1L2 AMOT DCAKD MRPL55 KHNYN RAB8A COQ7 LRRC1 SFXN4 MVK ANXA1 B2M RAB12 TRIM59 GRPEL2 PSAP GDPD1 MBD4 TMEM167A AHNAK TACO1 HSPA4L SLC5A6 MRPL34 SCD5
MMAA MRPL23 WDR44 BAD TIMP2 STK3 RAB1C CD47 DES SPG21 ECH1 PLEKHA6 GATA3 BSDC1 NHSL3 LNPEP PNPLA6 MGAT2 MRPL28 CTBS FAM120B GSTZ1 RNF5 ADAM9 ESRRA
PROCR GORASP2 RNF167 NOMO1 EXD2 MTFMT MAFG DPEP1 UACA STX7 OLFM4 MT-ATP6 TRADD ZNF101 CHD5 ADD2 TYSND1 ASL TMEM259 RAB3B MED9 MED13 VEZF1 C5orf15 F11R
SHQ1 CDC50A PTGR1 ACOT13 HLA-C RNF149 IGSF3 ABCB7 CBFA2T2 PCYOX1L SURF1 EPSTI1 MRPL3 SOX21 TAF9 DNAJB2 FERMT1 ARL6IP5 RAI14 TP63 SEL1L SLC29A2 SCRN2 TREX1

Link: https://cellmodelpassports.sanger.ac.uk/passports/SIDM00367
